Organism: Homo sapiens
Source: DisGeNET, all sources
Class: Disease or Syndrome

Score 0.3 or more (2):
- MED13 (mediator complex subunit 13)
- MED12L (mediator complex subunit 12L)

Score 0.1 to 0.3 (363):
ATP1A3, MEF2C, SCN9A, TUBB4A, TUBB, ACADSB, ACAT1, ACTA1, AHCY, BIN1, ARCN1, ASAH1, ATP2B3, ATP6V1A, ATP6V1E1, AUH, BMPR1A, CDC6, CHAT, CHKB, CHRNA1, CHRNE, CLCNKA, CLCNKB, COL2A1,
COL6A1, COL6A2, COL6A3, COL12A1, COL13A1, COX6B1, COX8A, COX10, CRAT, CTBP1, CTNNB1, CYP27B1, DAG1, DARS1, DCX, DMD, SARDH, DYNC1H1, DYNC1I2, DNM2, DPAGT1, DPYD, EGR2, EXT2, EXTL3,
FBN1, FBN2, FKTN, FGFR3, FOXG1, FLNA, GBA1, GCK, GFPT1, GHR, GJB1, GLE1, GRIA3, GRIK2, GRM1, GTF2E2, HADHA, HADHB, HADH, HELLS, HNMT, HPRT1, NDST1, IGF1, IGF1R,
IGF2, INS, PDX1, SNHG14, ITGA7, ITPR1, KCNA1, KCNA4, KCNC3, KCNJ11, LAMA2, LMNA, MMP13, MPZ, MT-TN, MT-TS1, MT-TW, MYH3, MYL1, MYL2, MYO7A, MYO9A, NDN, NEB, NEFL,
NFIX, NONO, NOTCH3, PNP, NRAS, OPA1, PAK1, PBX1, PCBD1, PDK3, PHKA2, PHKG2, PIGC, PLAGL1, PLEC, PLOD1, PMP22, PRPS1, PSMD12, PTCH1, PTEN, PTS, ALDH18A1, RAC1, REV3L,
RORA, RPS6KA3, RPS23, CLIP1, RYR1, SARS1, ATXN7, SCN1A, SCN4A, SCO1, SDHA, SDHB, SDHD, ST3GAL3, SLC1A3, SLC6A8, SLC9A1, SLC18A3, SLC25A1, SNAP25, SNRPN, SOX5, SPARC, SPR, STAT3,
ABCC8, VAMP1, TAFAZZIN, TCF4, TH, NKX2-1, TK2, TNNT1, TPM2, TPM3, TRIO, TSHR, TTN, UBE3A, VDR, EZR, ZNF711, MKRN3, BSND, TUBA1A, ALDH5A1, TUSC3, NAA10, LTBP4, CUL4B,
PRSS12, AP3B1, PRKRA, PTCH2, CRADD, MPDZ, TNFRSF11A, SYNGAP1, MCM3AP, MTMR2, HERC2, CTDP1, ARHGEF2, HACD1, LARGE1, AIMP1, TRIP11, TRIP4, LONP1, MED23, EIF2AK3, CHST3, ADAMTS2, TECR, PREPL,
ZNF592, PUM1, RUBCN, ZEB2, ZBTB24, RBM8A, MED12, SLC12A6, SCO2, USH1C, MKRN3-AS1, ATP6AP2, COQ7, SPEG, KLHL41, WARS2, MICU1, COG5, CIB2, POMT1, KDM5B, PDE10A, MAPRE2, TLK2, LIAS,
MAN1B1, SCN11A, PNKP, FASTKD2, NT5C2, KDM1A, TNIK, SPART, PLXND1, MLC1, AGTPBP1, BICD2, DMXL2, WASHC4, SYNE1, MED13L, EXOSC2, KAT6B, ATP6V0A2, FRRS1L, NPAP1, COG4, SETBP1, HIBCH, COQ2,
DCPS, GMPPB, POMT2, SMARCAL1, SLC45A1, KCNK4, GMNN, ATL1, IFT52, CRBN, TACO1, RSRC1, SUFU, WWOX, INPP5K, MAP3K20, ADA2, GDAP1, TMCO1, MAGEL2, SAMD9, CC2D1A, BCOR, NSUN2, FKBP14,
MTPAP, MSTO1, DARS2, LINS1, TRPV6, TENT5A, POMGNT1, IARS2, AGK, MBD5, LMOD3, FMN2, HYMAI, FERRY3, PNPLA2, GJC2, SELENON, SCYL1, PCDH19, ALS2, PRX, EPG5, TRPV4, SLC5A7, PIEZO2,
MTMR14, KLC2, PCDH15, MBOAT7, FKRP, SH3TC2, SRD5A3, FBXO31, ZC3H14, PGAP1, EDC3, NAA15, LMAN2L, MED25, TRAPPC9, POMK, COA8, MEGF10, NKX6-2, MYPN, HYCC1, WDR73, COX14, SHANK3, ALG2,
GFM1, UBE3B, RSPRY1, TRMT10A, FDX2, CHST14, CYP2U1, COX20, CYP2R1, SP7, FGD4, METTL23, CANT1, SYT2, KLHL40, HGSNAT, PWAR1, B3GALNT2, VPS13B, ARID2, ALG14, HEPACAM, STAC3, ASPM, LAMA1,
SNORD115-1, ZFP57, TUBB2B, PTPRQ, KIF7, AGRN, MYMK, KBTBD13, SDHAF1, CRPPA, PWRN1, SNORD116-1, PET100

Score below 0.1, mostly text-mined (28):
- CSE1L (chromosome segregation 1 like)
- CTNND1 (catenin delta 1)
- BCAR1 (BCAR1 scaffold protein, Cas family member)
- TMX2-CTNND1 (TMX2-CTNND1 readthrough (NMD candidate))
- CAT (catalase)
- DGCR (DiGeorge syndrome chromosome region)
- GCH1 (GTP cyclohydrolase 1)
- CXCL8 (C-X-C motif chemokine ligand 8)
- LETM1 (leucine zipper and EF-hand containing transmembrane protein 1)
- MSD (microcephaly with spastic diplegia (Paine syndrome))
- P4HB (prolyl 4-hydroxylase subunit beta)
- PLP1 (proteolipid protein 1)
- PSD (pleckstrin and Sec7 domain containing)
- TBX1 (T-box transcription factor 1)
- SLC7A5 (solute carrier family 7 member 5)
- CND (Corneal dermoids)
- ADGRG1 (adhesion G protein-coupled receptor G1)
- RAI1 (retinoic acid induced 1)
- POGZ (pogo transposable element derived with ZNF domain)
- CYFIP1 (cytoplasmic FMR1 interacting protein 1)
- FOXP1 (forkhead box P1)
- SRPX2 (sushi repeat containing protein X-linked 2)
- ZSWIM6 (zinc finger SWIM-type containing 6)
- NIF3L1 (NGG1 interacting factor 3 like 1)
- ASXL3 (ASXL transcriptional regulator 3)
- LINGO1 (leucine rich repeat and Ig domain containing 1)
- TUBGCP5 (tubulin gamma complex component 5)
- DGKK (diacylglycerol kinase kappa)

Disease: Clumsiness - motor delay
UMLS: C0520947
